# pole cell formation

Organism: Dictyostelium discoideum
Source: Gene Ontology annotations
Aspect: biological process
Evidence codes: IEA electronic annotation

Formation of a small group of cells (pole cells) at the posterior pole of the insect blastula. They are the first cells to cellularize after the arrival of nuclei at the end of the syncytial blastula stage and are the precursors to the insect germ cells.

Genes annotated directly (1):
- agnC (argonaut-like protein): involved in, IEA

Identifier: GO:0007279
Parent terms: is a developmental process involved in reproduction; is a cellularization; part of pole cell development
